GO term: trigeminal nerve development
Species: Canis lupus familiaris
Database: Gene Ontology annotations
Description: The process whose specific outcome is the progression of the trigeminal nerve over time, from its formation to the mature structure. The trigeminal nerve is composed of three large branches. They are the ophthalmic (V1, sensory), maxillary (V2, sensory) and mandibular (V3, motor and sensory) branches. The sensory ophthalmic branch travels through the superior orbital fissure and passes through the orbit to reach the skin of the forehead and top of the head. The maxillary nerve contains sensory branches that reach the pterygopalatine fossa via the inferior orbital fissure (face, cheek and upper teeth) and pterygopalatine canal (soft and hard palate, nasal cavity and pharynx). The motor part of the mandibular branch is distributed to the muscles of mastication, the mylohyoid muscle and the anterior belly of the digastric. The mandibular nerve also innervates the tensor veli palatini and tensor tympani muscles. The sensory part of the mandibular nerve is composed of branches that carry general sensory information from the mucous membranes of the mouth and cheek, anterior two-thirds of the tongue, lower teeth, skin of the lower jaw, side of the head and scalp and meninges of the anterior and middle cranial fossae.
Identifier: GO:0021559
Synonyms: cranial nerve 5 development; cranial nerve V development
Parent terms: is a cranial nerve development
Child terms with annotated genes: trigeminal nerve morphogenesis (3)
Aspect: biological process
Evidence codes: IEA electronic annotation

Genes annotated directly: involved in, IEA (4):
TIFAB, POU4F1, NEUROG1, ISL1

Further genes annotated to more specific terms (3):
PLXNA4, PLXNA3, SEMA3F
